Set: TG(16:0/20:5(5Z,8Z,11Z,14Z,17Z)/20:4(5Z,8Z,11Z,14Z))
Species: Homo sapiens
Database: Harmonizome dataset HMDB Metabolites of Enzymes
Link: http://www.hmdb.ca/metabolites/HMDB44574
Set type: metabolite
Association: protein-metabolite associations by manual literature curation
Measurement: association by literature curation

Genes (34):
- CEL (carboxyl ester lipase)
- PNLIP (pancreatic lipase)
- LIPG (lipase G, endothelial type)
- DGAT2 (diacylglycerol O-acyltransferase 2)
- CPT1A (carnitine palmitoyltransferase 1A)
- LIPA (lipase A, lysosomal acid type)
- P4HB (prolyl 4-hydroxylase subunit beta)
- APOA4 (apolipoprotein A4)
- MGLL (monoglyceride lipase)
- PLB1 (phospholipase B1)
- MTTP (microsomal triglyceride transfer protein)
- MOGAT1 (monoacylglycerol O-acyltransferase 1)
- PNPLA4 (patatin like domain 4, phospholipase and triacylglycerol lipase)
- LPL (lipoprotein lipase)
- DGAT1 (diacylglycerol O-acyltransferase 1)
- CPT1B (carnitine palmitoyltransferase 1B)
- PNLIPRP2 (pancreatic lipase related protein 2 (gene/pseudogene))
- PNPLA3 (patatin like domain 3, 1-acylglycerol-3-phosphate O-acyltransferase)
- LIPC (lipase C, hepatic type)
- SLC27A1 (solute carrier family 27 member 1)
- PNLIPRP1 (pancreatic lipase related protein 1)
- CES1 (carboxylesterase 1)
- APOE (apolipoprotein E)
- APOA1 (apolipoprotein A1)
- APOC3 (apolipoprotein C3)
- LIPF (lipase F, gastric type)
- MOGAT3 (monoacylglycerol O-acyltransferase 3)
- LIPE (lipase E, hormone sensitive type)
- MOGAT2 (monoacylglycerol O-acyltransferase 2)
- CD36 (CD36 molecule (CD36 blood group))
- CPT2 (carnitine palmitoyltransferase 2)
- APOA5 (apolipoprotein A5)
- APOB (apolipoprotein B)
- CETP (cholesteryl ester transfer protein)
